# exercise-induced muscle cramps

Organism: Homo sapiens
Source: Harmonizome dataset HPO Gene-Disease Associations
Set type: phenotype
Association: gene-phenotype associations by mapping disease genes to disease phenotypes
Measurement: association by data aggregation

Sudden and involuntary contractions of one or more muscles brought on by physical exertion. (Human Phenotype Ontology, HP_0003710)

Genes (8):
- CAV3 (caveolin 3)
- PYGM (glycogen phosphorylase, muscle associated)
- PGAM2 (phosphoglycerate mutase 2)
- AMPD1 (adenosine monophosphate deaminase 1)
- SLC16A1 (solute carrier family 16 member 1)
- LAMP2 (lysosome associated membrane protein 2)
- PGK1 (phosphoglycerate kinase 1)
- PFKM (phosphofructokinase, muscle)

Link: http://compbio.charite.de/hpoweb/showterm?id=HP:0003710
